glycoprotein 6-alpha-L-fucosyltransferase activity
Xenopus laevis, Gene Ontology annotations

Catalysis of the reaction: N(4)-{N-acetyl-beta-D-glucosaminyl-(1->2)-alpha-D-mannosyl-(1->3)-[N-acetyl-beta-D-glucosaminyl-(1->2)-alpha-D-mannosyl-(1->6)]-beta-D-mannosyl-(1->4)-N-acetyl-beta-D-glucosaminyl-(1->4)-N-acetyl-beta-D-glucosaminyl}-L-asparagine + GDP-L-fucose = N(4)-{N-acetyl-beta-D-glucosaminyl-(1->2)-alpha-D-mannosyl-(1->3)-[N-acetyl-beta-D-glucosaminyl-(1->2)-alpha-D-mannosyl-(1->6)]-beta-D-mannosyl-(1->4)-N-acetyl-beta-D-glucosaminyl-(1->4)-[alpha-L-fucosyl-(1->6)]-N-acetyl-beta-D-glucosaminyl}asparagine + GDP + H+.

Identifier: GO:0008424
Parent terms: is a alpha-(1->6)-fucosyltransferase activity; is a catalytic activity, acting on a glycoprotein
Aspect: molecular function
Evidence codes: IEA electronic annotation

Genes annotated directly (2):
- fut8.L (fucosyltransferase 8 (alpha (1,6) fucosyltransferase) L homeolog): enables, IEA
- fut8.S (fucosyltransferase 8 (alpha (1,6) fucosyltransferase) S homeolog): enables, IEA
